Maize dwarf mosaic virus: curated Gene Ontology annotations
Source: UniProt-GOA
Evidence codes: ISS sequence or structural similarity

host cell cytoplasm (cellular component, GO:0030430)
- P32652 (Genome polyprotein): located in, ISS
